Phenotype: pyrazine chemotaxis variant
Species: Caenorhabditis elegans
Database: WormBase phenotype annotations
Description: Any variation in the directed movement of a worm in response to a specific concentration gradient of pyrazine. In C. elegans, at specific concentrations, pyrazine is an attractant.
Identifier: WBPhenotype:0001474
Parent terms: is a AWA odorant chemotaxis variant
Child terms with annotated genes: pyrazine chemotaxis defective (15)

Genes whose perturbation gives this phenotype (4):
- ceh-36 (Homeobox protein ceh-36): (allele) WBPaper00032215
- gcy-28 (Receptor-type guanylate cyclase gcy-28): (allele) WBPaper00032215
- inx-19 (Innexin-19): (allele) WBPaper00032215
- nsy-1 (Mitogen-activated protein kinase kinase kinase nsy-1;mitogen-activated protein kinase kinase kinase): (allele) WBPaper00032215

Further genes annotated to more specific terms (15):
- che-3 (Cytoplasmic dynein 2 heavy chain 1)
- daf-16 (Forkhead box protein O)
- egl-32
- egl-4 (cGMP-dependent protein kinase;cGMP-dependent protein kinase egl-4)
- frh-1 (Frataxin, mitochondrial)
- grk-2 (G protein-coupled receptor kinase 2)
- ocr-2 (Ion transport domain-containing protein)
- odr-3 (Guanine nucleotide-binding protein alpha-17 subunit)
- odr-7 (Nuclear hormone receptor family member odr-7)
- osm-9 (Ion transport domain-containing protein)
- R13H8.3 (ncRNA)
- R13H8.4 (ncRNA)
- R13H8.5 (ncRNA)
- R13H8.6
- W02B3.8 (ncRNA)
